# negative regulation of cell differentiation

Organism: Homo sapiens
Source: Harmonizome dataset GO Biological Process Annotations 2025
Set type: biological process
Association: gene-biological process associations from curated gene annotations
Measurement: association by literature curation

Any process that stops, prevents, or reduces the frequency, rate or extent of cell differentiation. (Gene Ontology, GO_0045596)

Genes (221):
IQCB1, SOX3, DTX1, PRAME, PPARG, NOCT, ASCL1, FERMT2, ASXL1, LEO1, PTCH1, CHADL, TMEM53, MYOCD, HOPX, SMARCA2, BMP8B, ADAMTS7, IPO7, EFNA1, MAD2L2, SFRP2, NBR1, BMAL1, ACTL6B,
TNN, ZFHX3, NKX2-1, NFKBIA, RANBP3L, SPRED2, SDHAF2, TSKU, SOX8, IGF2, TMEM64, ZFP36L2, CAV1, HPN, FBXO11, ACVR1B, MEIS1, CSRP1, SPRED3, SINHCAF, ID2, RMP64, PTPN11, OVOL2, USH2A,
MARK1, ITGB3, WNT9A, REST, DISP3, ESRRB, OSR1, E2F1, TUNAR, SPRY1, EIF2AK4, ANP32B, BCL7A, CDC73, ENPP1, MYB, SOX2, SIRT2, NPHP3, BBS12, MEIS2, NR5A2, ADAMTS12, TMEM182, NOG,
CHRD, BICRAL, CDK6, PTBP1, TRPM4, ANKRD2, SMAD2, PKP2, HNRNPU, HEY1, HOXA9, GDF5, IL6, SOX4, WNT1, SEMA4D, SMAD6, BICRA, TRIB3, TRIO, DAB2IP, LDLRAD4, RTN4, NOTCH1, SPSB3,
FGF23, SOSTDC1, USF3, MIXL1, SCAF1, YTHDF2, VASN, NR1H3, COL5A1, FOXA2, SIX3, DLL1, PDCD4, GPER1, ZBED6, SMAD7, POU4F2, CRIM1, ANKRD26, BMP4, GREM1, TGFB1, SHH, SFRP1, YAP1,
WNT10B, TNF, BRD9, LOC102724023, DSG2, EGFR, PTHLH, TCF23, SKIC8, SNAI2, SUZ12, RB1, HDAC7, NR1H2, WNT5A, TRIB2, TBX3, POTEF, PTEN, EPHA4, MSTN, TGFBR1, SMARCC1, TWIST2, BMP5,
KAT8, EID2B, SPRY2, PPP2CA, LIMD1, NELFB, LRP3, COL5A2, MEN1, RIOX1, HES5, IFNG, GATA3, BMP7, ITGAV, FOXO1, BCL7B, MBD4, ABCG1, SS18, CALR, GSK3B, PTGR3, METTL14, ZNF750,
SIRT1, CSRP3, CITED1, ABCA5, WWTR1, TWIST1, PAF1, RORB, ACTL6A, IL17RD, RUNX1T1, ADIPOR1, SMARCA4, CNTN4, ZBTB16, HOXB8, SPRED1, CETP, ABCA1, EFEMP1, TENT5C, NOTCH4, NKX3-2, GPS2, TBX5,
FOXA1, SUFU, BAMBI, CTR9, ERFE, PPARA, SKI, TNFAIP6, CCDC85B, BCL7C, RORA, TBX1, ADGRV1, SMAD3, ADIPOQ, SMARCD1, PTK2B, SOX9, LRP5, JAG1, BMP2

Link: http://amigo.geneontology.org/amigo/term/GO:0045596
